Organism: Homo sapiens
Source: miRecords validated targets

Validated targets (1):
- PRDX6 (peroxiredoxin 6): PMID 17980029

microRNA: mmu-miR-672
